Organism: Candida albicans SC5314
Source: Gene Ontology annotations
Aspect: cellular component
Evidence codes: IEA electronic annotation

Genes annotated directly (1):
- RFA1 (replication factor A subunit protein): located in, IEA

Further genes annotated to more specific terms (31):
- ESA1 (NuA4 histone acetyltransferase complex catalytic subunit)
- MSH3 (mismatch repair protein)
- CAALFM_C114050CA (ATP-dependent 3'-5' DNA helicase)
- MEC3 (Mec3p)
- POL30 (proliferating cell nuclear antigen)
- RFA2 (Rfa2p)
- DNA2 (bifunctional ATP-dependent DNA helicase/ssDNA endodeoxyribonuclease)
- RAD10 (Rad10p)
- RAD57 (putative DNA-dependent ATPase)
- CAALFM_C200350WA (DNA helicase)
- RAD59 (Rad59p)
- CAALFM_C304740CA (DNA topoisomerase 3)
- CAALFM_C402700WA (uncharacterized protein)
- SPO11 (Spo11p)
- RAD52 (recombinase)
- HTB1 (histone H2B)
- RAD50 (MRX complex DNA-binding subunit)
- SMC6 (DNA repair protein)
- CAALFM_CR04560CA (multifunctional nuclease)
- CAALFM_C201240CA (uncharacterized protein)
- RAD32 (DNA-directed DNA polymerase eta)
- REV1
- CAALFM_C208380CA (protein kinase activating protein)
- ESC4 (Esc4p)
- CAALFM_C302410CA (ubiquitin-protein ligase)
- SEN1 (putative DNA/RNA helicase)
- POL1 (DNA-directed DNA polymerase alpha catalytic subunit)
- DDC1 (Ddc1p)
- RAD51 (recombinase)
- MPH1 (3'-5' DNA helicase)
- MRE11 (MRX complex nuclease subunit)

GO term: site of DNA damage
A region of a chromosome at which DNA damage has occurred. DNA damage signaling and repair proteins accumulate at the lesion to respond to the damage and repair the DNA to form a continuous DNA helix.
Identifier: GO:0090734
Parent terms: is a cellular anatomical structure; part of chromosome
Child terms with annotated genes: site of double-strand break (32)
